Organism: Homo sapiens
Source: Enrichr library Reactome 2022
Set type: genes taking part in a curated pathway
Resource: https://reactome.org/download-data

Genes (17):
GRIP2, PRKCG, NSF, AP2A2, GRIA3, AP2M1, GRIA2, PRKCB, LGALS12, PICK1, PRKCA, GRIA1, TSPAN7, GRIA4, AP2S1, AP2B1, AP2A1

Set: Trafficking Of GluR2-containing AMPA Receptors R-HSA-416993
